Phenotype: pharyngeal relaxation variant
Species: Caenorhabditis elegans
Database: WormBase phenotype annotations
Description: Any variation in the relaxation of pharyngeal muscles after contraction events compared to control.
Identifier: WBPhenotype:0001004
Parent terms: is a pharyngeal pumping variant
Child terms with annotated genes: pharyngeal relaxation defective (7)

Genes whose perturbation gives this phenotype (1):
- eat-13: (allele) WBPaper00001709

Further genes annotated to more specific terms (6):
eat-14, phm-2, eat-4, gpb-2, egl-19, eat-6
